# Argininosuccinic Aciduria

Organism: Homo sapiens
Source: PathWhiz, Enrichment Map gene sets

Genes (13):
- GOT2 (glutamic-oxaloacetic transaminase 2)
- ASS1 (argininosuccinate synthase 1)
- OTC (ornithine transcarbamylase)
- SLC1A5 (solute carrier family 1 member 5)
- GLS2 (glutaminase 2)
- ASL (argininosuccinate lyase)
- SLC25A15 (solute carrier family 25 member 15)
- SLC1A4 (solute carrier family 1 member 4)
- GLUD1 (glutamate dehydrogenase 1)
- CPS1 (carbamoyl-phosphate synthase 1)
- ARG1 (arginase 1)
- SLC25A12 (solute carrier family 25 member 12)
- GPT (glutamic--pyruvic transaminase)

Identifier: PW000184
